# GTP 3',8'-cyclase activity

Organism: Macaca mulatta
Source: Gene Ontology annotations
Aspect: molecular function
Evidence codes: IBA biological aspect of ancestor; IEA electronic annotation

Catalysis of the reaction: GTP=(8S)-3',8-cyclo-7,8-dihydroguanosine 5'-triphosphate.

Genes annotated directly (1):
- MOCS1 (molybdenum cofactor synthesis 1): enables, IEA; IBA

Identifier: GO:0061798
Parent terms: is a carbon-carbon lyase activity
